Organism: Sus scrofa
Source: Gene Ontology annotations
Aspect: biological process
Evidence codes: IBA biological aspect of ancestor; IEA electronic annotation

Genes annotated directly (1):
- PSMG1: involved in, IBA; IEA

GO term: proteasome core complex assembly
The aggregation, arrangement and bonding together of a mature, active 20S proteasome core particle complex that does not contain any regulatory particles.
Identifier: GO:0080129
Synonyms: 20S proteasome assembly
Parent terms: is a proteasome assembly
